Disease: trigeminal nerve disease
Species: Xenopus tropicalis
Database: Alliance of Genome Resources disease annotations
Description: Diseases of the trigeminal nerve or its nuclei, which are located in the pons and medulla. The nerve is composed of three divisions: ophthalmic, maxillary, and mandibular, which provide sensory innervation to structures of the face, sinuses, and portions of the cranial vault. The mandibular nerve also innervates muscles of mastication. Clinical features include loss of facial and intra-oral sensation and weakness of jaw closure. Common conditions affecting the nerve include brain stem ischemia, INFRATENTORIAL NEOPLASMS, and TRIGEMINAL NEURALGIA.
Identifier: DOID:561
Synonyms: cranial nerve V diseases; Fifth Cranial Nerve Diseases; Idiopathic Trigeminal Neuropathy; Raeder Paratrigeminal Syndrome; trigeminal nerve diseases; Trigeminal Nerve Disorder
Parent terms: is a facial neuralgia; is a cranial nerve disease
Child terms with annotated genes: trigeminal neuralgia (4)
Evidence codes: IEA electronic annotation

Associated genes (1):
- tp53 (tumor protein p53): marker via orthology, IEA based on Tp53 (Rno)

Further genes annotated to more specific terms (4):
- bdnf (brain-derived neurotrophic factor)
- ntrk2 (neurotrophic receptor tyrosine kinase 2)
- cdk5r1 (cyclin-dependent kinase 5, regulatory subunit 1 (p35))
- cdk5 (cyclin-dependent kinase 5)
